# rnd1

Organism: Homo sapiens
Source: Harmonizome dataset GeneRIF Biological Term Annotations
Set type: biological term
Association: gene-biological term associations from literature-supported statements describing functions of genes
Measurement: association by literature curation

Rho family GTPase 1. This gene encodes a protein that belongs to the Rho GTPase family. Members of this family regulate the organization of the actin cytoskeleton in response to extracellular growth factors. A similar protein in rat interacts with a microtubule regulator to control axon extension. [provided by RefSeq, Apr 2014] (NCBI Entrez Gene Database, 27289)

Genes (10):
RAC1, PLXNB1, PRAG1, RND2, RHOA, RHOD, RND1, RND3, ARHGAP35, STMN2
